Gene set: Lung V2 (HLCA)-ann Finest level-Deuterosomal
Species: Homo sapiens
Database: Enrichr library Azimuth 2023
Set type: marker genes of a cell type
Resource: https://azimuth.hubmapconsortium.org/

Genes (9):
- CFAP126 (cilia and flagella associated protein 126)
- CFAP144 (cilia and flagella associated protein 144)
- CFAP90 (cilia and flagella associated protein 90)
- CIMAP3 (ciliary microtubule associated protein 3)
- FAM229B (family with sequence similarity 229 member B)
- HOATZ (HOATZ cilia and flagella associated protein)
- MORN2 (MORN repeat containing 2)
- RUVBL2 (RuvB like AAA ATPase 2)
- SAXO2 (stabilizer of axonemal microtubules 2)
